Disease: granulosa cell tumor
Species: Homo sapiens
Database: DisGeNET, all sources
UMLS: C0018206
Class: Neoplastic Process

Score 0.3 or more (3):
CMKLR1, RARRES2, LEPR

Score 0.1 to 0.3 (2):
- CTNNB1 (catenin beta 1)
- FOXL2 (forkhead box L2)

Score below 0.1, mostly text-mined (83):
- FSHR (follicle stimulating hormone receptor)
- AMH (anti-Mullerian hormone)
- ESR1 (estrogen receptor 1)
- TP53 (tumor protein p53)
- GATA4 (GATA binding protein 4)
- INHA (inhibin subunit alpha)
- SMAD5 (SMAD family member 5)
- BRD2 (bromodomain containing 2)
- AKT1 (AKT serine/threonine kinase 1)
- XIAP (X-linked inhibitor of apoptosis)
- AR (androgen receptor)
- BCL2 (BCL2 apoptosis regulator)
- RUNX3 (RUNX family transcription factor 3)
- ERBB2 (erb-b2 receptor tyrosine kinase 2)
- ESR2 (estrogen receptor 2)
- KRAS (KRas proto-oncogene, GTPase)
- SMAD1 (SMAD family member 1)
- SMAD3 (SMAD family member 3)
- PGR (progesterone receptor)
- PPARG (peroxisome proliferator activated receptor gamma)
- TGFB1 (transforming growth factor beta 1)
- VEGFA (vascular endothelial growth factor A)
- FST (follistatin)
- NOX4 (NADPH oxidase 4)
- ADM (adrenomedullin)
- AHR (aryl hydrocarbon receptor)
- FAS (Fas cell surface death receptor)
- BCL2L2 (BCL2 like 2)
- BMP2 (bone morphogenetic protein 2)
- DST (dystonin)
- CASP8 (caspase 8)
- CCND2 (cyclin D2)
- CDH13 (cadherin 13)
- CDKN2A (cyclin dependent kinase inhibitor 2A)
- CYP17A1 (cytochrome P450 family 17 subfamily A member 1)
- CYP19A1 (cytochrome P450 family 19 subfamily A member 1)
- DAXX (death domain associated protein)
- EGFR (epidermal growth factor receptor)
- EZH2 (enhancer of zeste 2 polycomb repressive complex 2 subunit)
- FHL2 (four and a half LIM domains 2)
- FOXO1 (forkhead box O1)
- FOXO3 (forkhead box O3)
- GDF9 (growth differentiation factor 9)
- GNRHR (gonadotropin releasing hormone receptor)
- GPER1 (G protein-coupled estrogen receptor 1)
- HOXA7 (homeobox A7)
- IGFBP4 (insulin like growth factor binding protein 4)
- KDR (kinase insert domain receptor)
- LHCGR (luteinizing hormone/choriogonadotropin receptor)
- CD99 (CD99 molecule (Xg blood group))
- PAPPA (pappalysin 1)
- PDGFRA (platelet derived growth factor receptor alpha)
- PKM (pyruvate kinase M1/2)
- PMS2 (PMS1 homolog 2, mismatch repair system component)
- MAPK3 (mitogen-activated protein kinase 3)
- PTEN (phosphatase and tensin homolog)
- SMARCA4 (SWI/SNF related BAF chromatin remodeling complex subunit ATPase 4)
- SMARCB1 (SWI/SNF related BAF chromatin remodeling complex subunit B1)
- STAR (steroidogenic acute regulatory protein)
- TERT (telomerase reverse transcriptase)
- TGFA (transforming growth factor alpha)
- TGFBR1 (transforming growth factor beta receptor 1)
- TSPY1 (testis specific protein Y-linked 1)
- VIM (vimentin)
- KMT2D (lysine methyltransferase 2D)
- TKTL1 (transketolase like 1)
- TNFSF10 (TNF superfamily member 10)
- KLK4 (kallikrein related peptidase 4)
- KMT2B (lysine methyltransferase 2B)
- ABCB6 (ATP binding cassette subfamily B member 6 (LAN blood group))
- APC2 (APC regulator of Wnt signaling pathway 2)
- DICER1 (dicer 1, ribonuclease III)
- PADI4 (peptidyl arginine deiminase 4)
- DKK3 (dickkopf Wnt signaling pathway inhibitor 3)
- WNT4 (Wnt family member 4)
- INTS13 (integrator complex subunit 13)
- PPP1R2C (PPP1R2 family member C)
- MUC16 (mucin 16, cell surface associated)
- HTRA3 (HtrA serine peptidase 3)
- MIR10A (microRNA 10a)
- MIR126 (microRNA 126)
- LOC110806263
- H3P10 (H3 histone pseudogene 10)
